Organism: Mus musculus
Source: miEAA, GO Annotations indirect mature

microRNAs (21):
mmu-miR-1192 mmu-miR-150-5p mmu-miR-30e-5p mmu-miR-223-3p mmu-miR-5125 mmu-miR-706 mmu-miR-324-3p mmu-miR-1981-5p mmu-miR-5127 mmu-miR-495-3p mmu-miR-1933-3p mmu-miR-431-5p mmu-miR-297a-5p mmu-miR-3110-5p mmu-miR-669e-5p mmu-miR-677-5p mmu-miR-105 mmu-miR-1971 mmu-miR-362-5p mmu-miR-181a-5p mmu-miR-3074-2-3p

microRNA set: protein kinase C-activating G protein-coupled receptor signaling pathway (GO:0007205)
